Organism: Rattus norvegicus
Source: Alliance of Genome Resources disease annotations
Evidence codes: IEA electronic annotation

Associated genes (1):
- Cnga1 (cyclic nucleotide gated channel subunit alpha 1): implicated via orthology, IEA based on CNGA1 (Hsa), Cnga1 (Mmu)

Disease: retinitis pigmentosa 49
A retinitis pigmentosa that has material basis in mutation in the CNGA1 gene on chromosome 4p12.
Identifier: DOID:0110377
Synonyms: CNGA1-RELATED RETINOPATHY; progressive retinal atrophy, CNGA1-related; progressive retinal atrophy, due to CNGA1; RP49
Parent terms: is a retinitis pigmentosa
